# Arginine vasopressin/oxytocin peptide family

Organism: Homo sapiens
Source: HGNC gene groups

Across many species, signaling mediated by oxytocin- and vasopressin-related neuropeptides provides a global, biologically conserved organizing role in sexual reproduction and social behavior. The neurohypophyseal peptide hormones oxytocin and vasopressin differ only in two of their nine amino acids, but they are structurally distinct from other neuropeptides in being cyclized through a disulfide bond between two cysteines at positions 1 and 6 of the peptide chain. Oxytocin and arginine vasopressin orchestrate their biological role through binding and activation of closely related G protein–coupled receptors (GPCRs). References: PMID:25905380.

Members (2):
- OXT (oxytocin/neurophysin I prepropeptide)
- AVP (arginine vasopressin)

Identifier: HGNC group 3637
Parent terms: subgroup of Neuropeptides
